rearrangement
Homo sapiens, Harmonizome dataset GeneRIF Biological Term Annotations

Set type: biological term
Association: gene-biological term associations from literature-supported statements describing functions of genes
Measurement: association by literature curation

Genes (297):
ARID1A, TERT, PSIP1, VHL, TCF3, TYR, PVT1, CD48, CNN1, SPHK1, F8, P2RY8, MLLT3, LYN, MERTK, C12orf42, SAMD9, JAK1, BRCA1, EGFR, PLAAT3, TLX1, CYGB, CRTC1, PHF6,
SIX1, DMPK, ELL, RUNX1, CEBPA, CA2, CHD7, CD177, PLPP3, LGALS8, SLC7A7, PARK7, FOXO1, IL7, FOXP1, ITGB2, DDIT3, HBB, HMGB1, HIPK2, DCK, WNT11, YWHAE, PPIL1, PLEK2,
IGH, PTPN1, IL7R, EZR, MLLT6, TRPV4, DICER1, TRD, VASP, KATNA1, SPHK2, CXCR4, FLI1, MYOG, GJA1, ST14, JAK2, CMKLR1, NTRK3, RDX, HMGA2, MAPK3, IQGAP1, OTX2, CREBBP,
TFE3, DLL4, PRNP, MME, PTH, POU4F1, NFIB, NUAK1, BLNK, HCLS1, TGFB1, ERBB2, LARGE1, PIK3CG, MLF1, ZBTB16, FLT1, CBL, HSPA5, ROS1, CYLD, LRRFIP2, HSPB1, CD274, IGL,
ERG, RHOA, NUP214, MAPK1, ETV6, CRLF2, TET1, EGR1, FGD4, PDGFRB, KLF6, NR4A3, AR, PDGFRA, PAX8, IKBKG, PRKDC, PHF1, KAT6A, SELE, KRAS, PHPT1, SET, ETV1, NAGA,
SYNJ2, DHFR, FARS2, AGER, MYH11, ZEB2, NUMA1, TIAM1, STAR, IL2RG, FIP1L1, NCK1, PROC, LMNA, IRF4, RAG1, RAB11FIP5, ALK, AFF1, DMD, FYB1, HMGA1, USP7, NUTM1, ARL6IP5,
IFNG, CNN3, PRSS3, PRKAR1A, TRB, MYCN, CBS, DNM1, C1R, NOTCH1, ACSL6, CD82, RIPOR2, PICALM, USP6, CDKN2B, SEMA3A, SYT14, XCL1, NFKB2, APOE, MID1, IGK, ABCB1, TCP1,
AGT, NRP1, MLLT10, TAL1, RAG2, ALB, TRA, SPEG, IL2RA, KLK3, PCM1, PTPN11, PRKCZ, ABL1, RANBP2, GULP1, ITGA4, PDCD1LG2, CDKN2A, PHACTR1, PINK1, GOPC, KLK7, BMI1, SLC7A9,
ETS1, PLAG1, MRC2, SS18, LDLR, NF1, SIX6, DHX9, MARK4, POLH, ACTB, ASCL1, BCL6, TCL1A, AFDN, KCNH2, CEACAM6, PRKN, MLH1, IL15, PPARG, TMPRSS2, TP53, RARRES2, SHOX,
LGALS1, EML4, HSP90AA1, S100A5, MIR584, RET, BACH2, FBXW4, ADM2, KIR2DL1, RAC1, BRAF, EPHA2, LRP5, STAT5B, CLTC, AURKA, EIF5A2, SCN5A, CR1, CD44, CRTC3, FGFR1, FEN1, LRRK2,
PML, MAML2, NPM1, RUNX1T1, ATP2B4, CCND1, CCN2, MSN, ABCD1, AKT1, FUS, RAF1, TRG, PROCR, TLR4, BCL2, AIF1, MIRLET7B, ACTN1, EP300, S1PR1, PMEL, SNW1, KMT2A, WAS,
BRCA2, ECSCR, S100A1, AGTR1, GSTA1, DFFB, SLC45A2, RARA, NUP98, RAB5A, KCNQ1, TWIST1, RAD52, EWSR1, MYC, IGHM, SNRPA, ATM, PTEN, UHRF1, SYK, VCAM1
